Organism: Homo sapiens
Source: ChEA3, Enrichr query co-occurrence library
Content: the 300 genes that most often appear with the factor in gene lists submitted for enrichment analysis

Co-occurring genes (298):
AURKB, MYC, LRIG1, RRM2, BHLHE40, FOS, TOP2A, EGR1, MKI67, CDK1, NCOA3, CCNA2, BIRC5, CCND1, CDCA7, MCM7, CCNB1, CXCR4, DTL, JUN, CHEK2, MCM6, EZH2, MYBL2, CDK6,
MCM3, UHRF1, LMNB1, UBE2C, CDKN1A, E2F2, PBK, KLF4, KIF11, MAD2L1, CCNB2, SOX4, HMGB2, HOOK2, THBS1, BRCA1, MCM5, LEF1, CDC20, RUNX1, MCM4, AURKA, FANCA, PLK1, GATA3,
CENPF, E2F8, MCM10, TYMS, PTP4A3, EXO1, TPX2, ID2, MELK, CCND2, STMN1, PRC1, CD44, ASPM, RAD51, CDC6, BCL2, TFRC, NUSAP1, HELLS, DDIT4, PCNA, CDT1, CCNE2, SGK1,
PLPPR3, KIT, CDKN3, ETS1, E2F1, TTK, CEP55, FOXM1, SLC7A5, BCL11A, BUB1, DLGAP5, UBE2T, ECT2, DUSP6, CHEK1, KIF2C, STAT1, HMMR, KIF23, BTG2, GINS2, HOOK1, BUB1B, PXDN,
TK1, CKS2, CDC45, CD24, KIF20A, TXNIP, TRIP13, CDC25A, CDCA8, NEK2, CENPE, ESR1, FEN1, NCAPG, DLEC1, DDR2, PLK4, ANLN, CELSR1, IRF1, FOXA1, CDCA5, SERPINB8, POLR1B, LONP1,
BLM, NUF2, NDC80, PRDM1, XBP1P1, CA2, E2F7, ASF1B, SOX9, BCL6, VIM, EGR2, GATD3, VEGFA, DNMT1, CEBPB, RAD51AP1, SMAD3, KPNA2, EFNA2, FABP5P1, CCNE1, RACGAP1, ATF3, CENPA,
KIF15, PIK3R1, IGFBP4, SOX2, MYCN, VSIG2, MYBL1, LGALS13, POLE2, ID1, H2AX, NDRG1, PDPK1, KLF5, ID3, FZR1, FN1, PPARG, PMAIP1, CXCL10, LGALS1, PTTG1, STAT3, WEE1, SPC25,
TRAF3, ATAD2, KIF14, TNFAIP3, HMGA1, DPYSL2, FANCI, RRM1, NR4A2, GINS1, KLF6, DEPDC1B, PRIM1, CEBPA, NCAPH, ANXA1, KIF4A, SMC4, MT2A, PSAT1, ITM2C, SMC2, FOXO3, CYP1B1, SLC27A2,
CDCA3, DUSP12, SHCBP1, ETS2, TACC3, NCAPG2, HIF1A, RGS2, TUBB2A, TGFBI, CXXC1, FBXO5, STIL, GMNN, CD9, TOX4, PKN1, IGF1R, NR3C1, NOTCH1, HECA, PRNP, DUSP5, CCN2, ESPL1,
CAV1, SATB1, TENT5C, DUSP4, RAD54L, RFC4, IQGAP2, BRCA2, TMPO, CITED2, IKZF1, IER3, CDCA2, CLSPN, GDF15, SPC24, SOAT2, EPAS1, IGFBP3, LMO2, SLC25A15, TINAGL1, ZFP36L2, AHNAK, FOXO1,
S100A4, SGO1, FGFR1, MRPL36, PROM1, IRF8, JUNB, GATA2, TCF7L2, MTHFD2, AHR, SOCS2, ATP1B1, KNL1, NFKB1, BIRC3, HSP90AA1, VAV3, CCNF, EGR3, KLF2, HJURP, PCLAF, CKS1B, CEBPD,
PRKCSH, IFITM1, SERPINE2, ABCA1, INSIG1, PHGDH, UNG, RFC3, CDC7, CXCL12, GADD45A, POLR1G, LDLR, MEF2C, ARHGDIB, CENPK, UCP2, FANCD2, HSPA8, GNPDA1, CHAF1A, CENPU, ANXA2

Transcription factor: MYB (MYB proto-oncogene, transcription factor)
